MAP2K6 (mitogen-activated protein kinase kinase 6)
Homo sapiens, KEA3, Cheng.KSIN library

Content: kinase-substrate interactions compiled by Cheng and colleagues

Substrates (7):
- MAPK12 (mitogen-activated protein kinase 12)
- MAPK14 (mitogen-activated protein kinase 14)
- OTUD7B (OTU deubiquitinase 7B)
- PAK6 (p21 (RAC1) activated kinase 6)
- PRKCD (protein kinase C delta)
- RUVBL1 (RuvB like AAA ATPase 1)
- TSC22D3 (TSC22 domain family member 3)
